# Accessory Rib

Organism: Homo sapiens
Source: Harmonizome dataset DisGeNET Gene-Disease Associations
Set type: disease
Association: gene-disease associations curated from genetic association studies
Measurement: genetic association by data aggregation from genome-wide association and other genetic association studies

Genes (12):
ACTB ANK1 IKBKG NIPBL PAX3 PTCH1 PTCH2 SIX6 SOX2 SUFU TBX6 ZBTB16

Link: https://www.disgenet.org/browser/0/1/0/C0345397
